negative regulation of cell cycle process
Mus musculus, Gene Ontology annotations

Any process that decreases the rate, frequency or extent of a cellular process that is involved in the progression of biochemical and morphological phases and events that occur in a cell during successive cell replication or nuclear replication events.

Identifier: GO:0010948
Parent terms: is a regulation of cell cycle process; is a negative regulation of cell cycle
Regulates: negatively regulates cell cycle process
Child terms with annotated genes: negative regulation of cytokinesis (7); negative regulation of DNA endoreduplication (1); negative regulation of meiotic nuclear division (13); negative regulation of mitotic nuclear division (46); negative regulation of sister chromatid cohesion (6); negative regulation of centrosome cycle (12); negative regulation of chromosome segregation (40); negative regulation of G0 to G1 transition (4); negative regulation of mitotic spindle assembly checkpoint signaling (5); negative regulation of cell cycle phase transition (232); negative regulation of nuclear cell cycle DNA replication (1); negative regulation of centriole-centriole cohesion (1); negative regulation of G1 to G0 transition (1); negative regulation of centriole elongation (2); negative regulation of meiotic cell cycle process involved in oocyte maturation (1); negative regulation of mitotic DNA damage checkpoint (1); negative regulation of mitotic chromosome condensation (2)
Aspect: biological process
Evidence codes: IEA electronic annotation; ISO sequence orthology; ISS sequence or structural similarity

Genes annotated directly (2):
- Fbxo43 (F-box protein 43): involved in, ISS; ISO
- Gper1 (G protein-coupled estrogen receptor 1): involved in, IEA; ISO

Further genes annotated to more specific terms (282):
Chmp4c, Atrip, Usp28, Gigyf2, Rgcc, Macroh2a1, Apbb2, Baz1b, Ier3, Ccnd1, Cdkn2d, Ints3, Prap1, Aurkb, Nuf2, Pten, Atf2, Atrx, Nanos2, Cdc14b, Dab2ip, Cdkn2b, Rbm14, Nae1, Dot1l,
Dtx3l, Xpc, Rbl2, Sirt1, Zfp207, Pkmyt1, Foxn3, Hus1, Ccnf, Brd7, Ptpn11, Tipin, Fgfr2, Rfwd3, Cdc5lrt9, Slfn1, Bub1b, Cdc5lrt8, Ccng1, Cenpe, Zfy2, Atf5, Wee1, Mbtps2, Gcna,
Blm, Gpr132, Rbbp8, Kat2a, Taok1, Acvr1, Brsk1, E2f1, Gpnmb, Mus81, Ccl2, Crlf3, Zwilch, Mrnip, Tnks, Mbtps1, Map3k20, Donson, Bcl2, Cdk5rap3, Tiprl, Obox4, Pinx1, Bmp4, Ppp1r10,
Prpf19, Prkdc, Wac, Pdik1l, Recql4, Nbn, Nek11, Osm, Nabp2, Apbb3, Ovol1, Brcc3, Kat2b, Susd2, Mos, Inhba, Mir26b, H2ax, Ctdsp1, Miip, Fzr1, Cep63, Zwint, Tsnax, Cdk5rap2,
Znhit1, Mtbp, Nsun2, Brcc3dc, Apc, Trim37, Fgfr3, Pkd2, Rps27l, Hinfp, Chmp2a, Lyn, Rad17, Stk38, Dcun1d3, Cdc5l, Birc5, Rpa2, Tpra1, Babam2, Gpr15lg, Naa10, Hormad2, Tmem67, Foxo4,
Fbxo7, Trp53, Cdk2ap2, Fbxo5, Bub1, Parp9, Mre11a, Ik, Dna2, Rb1, Ctdspl, Sox2, Klf4, Ska1, Fhl1, Nabp1, Trex1, Apbb1, Ezh2, Chfr, Cdc73, Tex14, Ttk, Cdk1, Zw10,
Mir26a-2, Rint1, Setmar, Mapk14, Zc3h12d, Bard1, Trir, Topbp1, Msh2, Spc24, Mad2l1, Nop53, Ticrr, Zfp36l2, Brca1, Cdkn1b, Cdkn1a, Hormad1, Zfyve19, Psmg2, Mir26a-1, Cdc20, Fbxo31, Mbd4, Creb3l1,
Gjc2, Lif, Rad1, Plk1, Pabir1, Wapl, Stk35, E2f7, Taok2, Npm1, Trp53bp1, Kank2, Mad1l1, Cep192, Atm, Gtpbp4, Aven, Haspin, Gnb1l, Dmrt1, Saxo6, Atr, Eif2ak4, Jade1, Rad50,
Etaa1, Rps6ka2, Syf2, Trip13, Rad9b, Muc1, Taok3, Fam107a, Timeless, Uimc1, Nubp1, Clock, Bmp7, Babam1, Chek1, Rhno1, Cacnb4, D7Ertd443e, Hus1b, Eme2, Fancd2, Cdt1, Dgkz, Spdl1, Arhgap33os,
Abraxas1, Men1, Cenatac, Myo16, Zfp655, Plk3, Bub3, Poc5, Mdc1, Sde2, Trim39, Klhl22, Eme1, Spc25, Btn2a2, Mad2l1bp, Grb14, Rad9a, Chtf18, Vps4a, Ppp2r3d, Rbl1, Inip, Gas1, Ska3,
Prmt2, Clspn, Ppp2r5b, Tom1l2, Dtl, Zfp36l1, Gmnn, Cdkn1c, Nek2, Dact1, Kifc1, Rnf168, Triap1, Ctdsp2, Dlg1, Khdc3, Tom1l1, Hexim2, Ints7, Rad21, Ndc80, Ufl1, Chek2, Ercc6, Nme6,
Esr1, Usp44, Zfp830, Smarca5, Tpr, E2f8, Kntc1
